# ABprpaaappap

Organism: Caenorhabditis elegans
Source: Alliance of Genome Resources curated wild-type expression

embryonic cell

Genes expressed here (3):
- egl-18 (Putative transcription factor egl-18): (Nematoda Life Stage, in situ reporter) PMID:11532911
- elt-6 (Transcription factor elt-6): (Nematoda Life Stage, in situ reporter) PMID:11532911
- ten-1 (EGF-like domain-containing protein;Teneurin-1;Tox-GHH domain-containing protein): (Nematoda Life Stage, in situ reporter) PMID:15936327

Identifier: WBbt:0006464
Parent terms: is a apoptotic cell; is a embryonic cell
